Transcription factor: ZNF496 (zinc finger protein 496)
Species: Homo sapiens
Database: ChEA3 tissue library, hematopoietic
Content: genes co-expressed with the factor in samples of this tissue

Co-expressed genes (300):
RP11-632K21.3, RAB42P1, RP11-127H13.1, OR1D4, ZNF778, RP11-46I8.4, OR1D5, RP11-817O13.1, HOXA1, TRPC6P1, RPS29P20, RP11-515C16.7, DEFB123, MPC1L, HNRNPA1P37, RP11-379J13.1, AC000111.4, RP11-548K12.5, RP11-268P4.2, RNF138P1, FRG2FP, CASTOR2, AC073135.3, RP4-736I12.1, FUNDC1,
MTCL3, TLL1, RNF138, TUBA5P, RPL7L1P5, CDYL2, OR10D5P, ECPAS, COX6CP6, RP11-1081L13.3, TEX47, HMGB3P4, AC079355.1, CRIP2, NAA10, ST13P14, SEBOX, EPHB6, ZNF154, OR11H13P, OR1C1, YBX1P6, ERVFRD-3, CCS, RP11-545J16.1,
TMEM121B, RP11-274M17.2, CTD-2533K21.1, RP11-215D10.1, ZNF800, RPL23AP81, SUMO1P4, FRG2LP, RHOT1P3, HHATL, SHQ1, ATOH7, PRDM4, TFF1, RP11-804F13.2, RP11-269M20.1, TNRC18, CDR2L, IL20RB, POM121C, ABHD15, ZNF233, STMN3, OR10AG1, GAPDHP24,
ADGRL1, SP100, DBNDD1, LRRC74A, SYNGAP1, RP11-475I24.9, ABR, TEX11, H2ACP1, RTP3, GRIK5, NLRP2B, PPP2R2D, AC024082.4, BTBD2, CARS2, AC255361.1, SDE2, VN1R8P, NUTF2P6, TNFRSF10D, ARL13A, RPSAP40, RP5-875O13.7, WDR27,
TIAM2, VDAC1, TAF6, TMTC4, AL590762.10, CPXM1, NDUFA3P3, MBTD1, SNRPBP1, MBOAT7, PHB1P18, SH3BP4, PIEZO1, MTA1, SLC38A4, RSPH6A, MTURN, TAF5, MLLT6, PRR5L, FRG2DP, PLXND1, PPM1F, RP11-323I15.2, PIP5K1A,
RP4-734P14.4, GPSM1, SPINDOC, SPNS2, KNOP1, CCDC162P, RPL10A, BTBD18, XXBAC-BPG181M17.5, ABTB3, ZNF628, ESPNP, RP11-197P3.1, HMGB1P18, BCR, BTF3L4P3, ZNF385C, RP11-468N14.1, SLC25A29, CNST, ITGA9, ZNF598, ARHGEF17, MIGA1, CLIP2,
RNF125, EEF1G, GNA15, EEF2, SERP1, RAI1, KMT5C, PACS1, GMDS, MADD, PPAN-P2RY11, ZDHHC8, CCDC188, TBC1D9B, REV1, DNAJB1P1, OR7E37P, PML, RP11-153M7.1, WWP1, RPS2P5, ATXN2L, NOP53, EGFL7, ARL2BPP4,
RGPD5, PIK3R3, MEX3C, SEPTIN6, MSI2, PRRC2A, MRPS31P5, KRT8P20, ZNF226, ZNF512B, TDRD5, KNOP1P4, VPS53, SPN, USP43, PKN1, ZC3H7B, NOC4L, CBX2, RPS23P1, SF1, LTBP4, CIC, USP5, UMOD,
HCN1, GRIFIN, CNOT2, SCARF1, DIPK1B, ZMIZ1, ZBTB21, HMGB1P12, ZBTB12, RP11-204E4.4, SHROOM1, DUSP19, PBXIP1, EVA1B, AC104651.3, MGLL, TUBAP4, FBXL19, USP20, ATN1, TGFBRAP1, CLEC4C, RP11-366M4.15, CICP14, ABRAXAS1,
HOXB2, ADAMTS10, UPB1, DOK6, RPL11, VCX3B, ACSF2, MTSS2, ZNF529, CTD-2278I10.6, OMA1, ZNF768, RP11-1212A22.1, ZNF534, C20orf204, NDE1, HOXB3, ATP5MGL, ATP5MFP3, MYO18A, PPP6R1, HHEX, IQGAP2, GDAP1, TLE5,
KDM1A, ING2, FNDC3A, RPS4XP10, SMIM17, GP5, TMEM198B, NSUN2, C16orf46, CIZ1, MAPK8IP3, ERGIC1, KLC1, RP4-592A1.2, TM2D1, IGHD2-8, OFD1P6Y, ZNF219, DNM1, DPY19L2, DUSP3, RPS11, DSTYK, F11R, DDX3X,
SRP68, EXOSC1, NUMA1, SPTBN1, CCNT1, RP11-536C10.1, PTBP1, KDM5C, ITGB1BP2, ZNF30, EEF1A1, NOTCH1, ATP8B2, CH507-9B2.5, RAET1G, RPL7A, RPS27P22, NRROS, MERTK, RP11-367E12.4, IGHD3-10, FBRS, SF3A2, ZKSCAN5, TBKBP1
